GO0005954 calcium and calmodulin dependent protein kinase complex
Rattus norvegicus, miEAA, miRWalk GO mature

microRNAs (1):
rno-miR-494-3p
